GO term: S-adenosylmethionine metabolic process
Species: Gallus gallus
Database: Gene Ontology annotations
Description: The chemical reactions and pathways involving S-adenosylmethionine, S-(5'-adenosyl)-L-methionine, an important intermediate in one-carbon metabolism.
Identifier: GO:0046500
Synonyms: S-adenosyl methionine metabolic process; S-adenosyl methionine metabolism; S-adenosylmethionine metabolism; SAM metabolic process
Parent terms: is a sulfur compound metabolic process
Child terms with annotated genes: S-adenosylmethionine biosynthetic process (5); L-methionine cycle (7)
Aspect: biological process
Evidence codes: IBA biological aspect of ancestor; IEA electronic annotation

Genes annotated directly (1):
- GNMT (glycine N-methyltransferase): involved in, IBA; IEA

Genes annotated directly: involved in, IEA (14):
CAMKMT, KMT5A, DOT1L, GAMT, ICMT, PNMT, SETD7, TRMT10B, RNMT, TRMT10C, TRMT10A, HNMT, COQ5, SETDB1

Further genes annotated to more specific terms (12):
MAT2L, AHCYL1, ENOPH1, MAT2L2, MRI1, AHCYL2, AHCY, METTL16, APIP, MAT2B, ADI1, MAT1A
